# cyclic pyranopterin monophosphate synthase activity

Organism: Aspergillus nidulans FGSC A4
Source: Gene Ontology annotations
Aspect: molecular function
Evidence codes: IBA biological aspect of ancestor; IEA electronic annotation

Catalysis of the reaction: (8S)-3',8-cyclo-7,8-dihydroguanosine 5'-triphosphate = cyclic pyranopterin phosphate + diphosphate.

Genes annotated directly (1):
- ANIA_00947 (molybdenum cofactor biosynthesis protein cnxABC): enables, IBA; IEA

Identifier: GO:0061799
Parent terms: is a phosphorus-oxygen lyase activity
